# T cell, Milk

Organism: Homo sapiens
Source: CellMarker 2.0
Tissue: Milk
Condition: normal

Marker genes (1):
- ETS1 (ETS proto-oncogene 1, transcription factor): experiment (PMID 35377806)

Cell Ontology: CL:0000084
Papers: Cellular and transcriptional diversity over the course of human lactation. Proceedings of the National Academy of Sciences of the United States of America 2022 (PMID 35377806)
